diphthine-ammonia ligase activity
Candida albicans SC5314, Gene Ontology annotations

Catalysis of the reaction: ATP + diphthine + NH4 = ADP + diphthamide + H+ + phosphate.

Identifier: GO:0017178
Parent terms: is a acid-ammonia (or amide) ligase activity
Aspect: molecular function
Evidence codes: IBA biological aspect of ancestor

Genes annotated directly (1):
- CAALFM_C203830WA (diphthine--ammonia ligase): enables, IBA
